Gene list: submandibular
Species: Homo sapiens
Database: Harmonizome dataset GeneRIF Biological Term Annotations
Set type: biological term
Association: gene-biological term associations from literature-supported statements describing functions of genes
Measurement: association by literature curation

Genes (16):
- AANAT (aralkylamine N-acetyltransferase)
- ADIPOQ (adiponectin, C1Q and collagen domain containing)
- ADM (adrenomedullin)
- ASMT (acetylserotonin O-methyltransferase)
- ATP6V1A (ATPase H+ transporting V1 subunit A)
- GDNF (glial cell derived neurotrophic factor)
- GHRL (ghrelin and obestatin prepropeptide)
- IL17A (interleukin 17A)
- IL23A (interleukin 23 subunit alpha)
- OSM (oncostatin M)
- RAB11B (RAB11B, member RAS oncogene family)
- RAB11FIP5 (RAB11 family interacting protein 5)
- SPRR3 (small proline rich protein 3)
- TFF3 (trefoil factor 3)
- TRPV1 (transient receptor potential cation channel subfamily V member 1)
- TRPV4 (transient receptor potential cation channel subfamily V member 4)
